flavin adenine dinucleotide binding
Danio rerio, Gene Ontology annotations

Binding to FAD, flavin-adenine dinucleotide, the coenzyme or the prosthetic group of various flavoprotein oxidoreductase enzymes, in either the oxidized form, FAD, or the reduced form, FADH2.

Identifier: GO:0050660
Synonyms: FAD or FADH2 binding; flavine-adenine dinucleotide binding
Parent terms: is a nucleotide binding; is a anion binding
Child terms with annotated genes: FAD binding (24)
Aspect: molecular function
Evidence codes: IBA biological aspect of ancestor; IDA direct assay; IEA electronic annotation; ISS sequence or structural similarity

Genes annotated directly (7):
- ldhd (lactate dehydrogenase D): enables, IEA; IBA
- cry-dash (cryptochrome DASH): enables, IDA PMID:15147276; IDA PMID:18494763
- foxred2 (FAD dependent oxidoreductase domain containing 2): enables, ISS; IBA
- porb (P450 (cytochrome) oxidoreductase b): enables, IBA; IEA
- kdm1a (lysine demethylase 1a): enables, IEA; IBA
- nos1 (nitric oxide synthase 1 (neuronal)): enables, IEA; IBA
- ndor1 (NADPH dependent diflavin oxidoreductase 1): enables, IBA; IEA

Genes annotated directly: enables, IEA (20):
- acadsb (acyl-CoA dehydrogenase short/branched chain)
- dus2 (dihydrouridine synthase 2)
- sdha (succinate dehydrogenase complex, subunit A, flavoprotein (Fp))
- txnrd2.2 (thioredoxin reductase 2, tandem duplicate 2)
- d2hgdh (D-2-hydroxyglutarate dehydrogenase)
- mto1 (mitochondrial tRNA translation optimization 1)
- chdh (choline dehydrogenase)
- acadm (acyl-CoA dehydrogenase medium chain)
- dus4l (dihydrouridine synthase 4 like)
- dus3l (dihydrouridine synthase 3 like)
- sqleb (squalene epoxidase b)
- xdh (xanthine dehydrogenase)
- si:dkey-239i20.2 (si:dkey-239i20.2)
- kdm1b (lysine demethylase 1B)
- coq6 (coenzyme Q6 monooxygenase)
- txnrd3 (thioredoxin reductase 3)
- kmo (kynurenine 3-monooxygenase)
- gsr (glutathione-disulfide reductase)
- pipox (pipecolic acid oxidase)
- gcdhb (glutaryl-CoA dehydrogenase b)

Genes annotated directly: enables, IBA (4):
acoxl, aifm2, hacl2, mtrr

Further genes annotated to more specific terms (17):
acox3, aifm1, cry3a, cry3b, cyb5r2, ddo, ero1a, ero1b, mical1, mical2a, mical2b, mical3a, mical3b, mmachc, mthfr, prodh2, si:ch1073-390k14.1
